autosomal dominant cutis laxa 2
Rattus norvegicus, Rat Genome Database disease ontology annotations

An autosomal dominant cutis laxa that has material basis in heterozygous mutation in the FBLN5 gene on chromosome 14q32.

Identifier: DOID:0070136
Synonyms: ADCL2
Parent terms: is a autosomal dominant cutis laxa
Evidence codes: ISO sequence orthology

Genes annotated directly (1):
- Fbln5 (fibulin 5): ISO from OMIM; ISO from ClinVar PMID:16652333
